mitochondrial RNA processing
Caenorhabditis elegans, Gene Ontology annotations

The conversion of a primary RNA molecule transcribed from a mitochondrial genome into one or more mature RNA molecules; occurs in the mitochondrion.

Identifier: GO:0000963
Parent terms: is a RNA processing; is a mitochondrial gene expression; part of mitochondrial RNA metabolic process
Child terms with annotated genes: mitochondrial RNA 5'-end processing (2); mitochondrial RNA 3'-end processing (5); mitochondrial mRNA processing (1); mitochondrial tRNA processing (8)
Aspect: biological process
Evidence codes: IBA biological aspect of ancestor

Genes annotated directly (1):
- fask-1 (RAP domain-containing protein): involved in, IBA

Further genes annotated to more specific terms (11):
- mttu-1 (putative mitochondrial tRNA-specific 2-thiouridylase 1)
- pnpt-1 (polyribonucleotide nucleotidyltransferase)
- trmt-10C.1 (RNA (guanine-9-)-methyltransferase domain-containing protein 1)
- angl-1 (Endonuclease/exonuclease/phosphatase domain-containing protein)
- elac-2 (Zinc phosphodiesterase ELAC protein 2 homolog;ribonuclease Z)
- hpo-31 (CCA tRNA nucleotidyltransferase 1, mitochondrial)
- trmt-10C.2 (tRNA MethylTransferase)
- F25B5.5 (CDK5RAP1-like protein)
- C53A5.17 (tRNA (guanine(37)-N(1))-methyltransferase)
- mtcu-2 (Protein MTO1 homolog, mitochondrial)
- C08F8.2 (ATP-dependent RNA helicase SUV3 homolog, mitochondrial)
